ondansetron
Rattus norvegicus, DrugCentral

Targets (13):
- Cckbr (cholecystokinin B receptor): pKi 6.17; gpcr
- Chrm1 (cholinergic receptor, muscarinic 1): pKi 5; gpcr
- Chrna7 (cholinergic receptor nicotinic alpha 7 subunit): pIC50 4.6; ion channel
- Htr1b (5-hydroxytryptamine receptor 1B): pKi 5.43; gpcr
- Htr1d (5-hydroxytryptamine receptor 1D): pKi 4.7; gpcr
- Htr2a (5-hydroxytryptamine receptor 2A): pKi 5; gpcr
- Htr2b (5-hydroxytryptamine receptor 2B): pKi 5; gpcr
- Htr2c (5-hydroxytryptamine receptor 2C): pKi 5.3; gpcr
- Htr3a (5-hydroxytryptamine receptor 3A): pKi 9.11; ion channel
- Htr3b (5-hydroxytryptamine receptor 3B): pKi 9.11; ion channel
- Htr4 (5-hydroxytryptamine receptor 4): pKi 5.92; gpcr
- Oprm1 (opioid receptor, mu 1): pKi 5.54; gpcr
- Sigmar1 (sigma non-opioid intracellular receptor 1): pKi 6.17; membrane receptor
